Progeria
Homo sapiens, Enrichr library DisGeNET

Set type: genes associated with a disease
Resource: https://www.disgenet.org

Genes (58):
ACAN AKT1 ANK3 BANF1 BGLAP BTF3P11 CRP DES ELN ERCC2 ERCC4 FDPS FOS FOXM1 GFAP GGT1 GGT2P GGTLC3 GGTLC4P GGTLC5P GH1 GTF2H5 HIP1 HSP90B2P ICMT
IFNA1 IFNA13 ING1 LMNA LMNB1 NELFE NFKB1 PDGFA PLG PRELP PYCR1 RAD51 RARB RIMS2 ROBO3 ROS1 SETD2 SIRT1 SIRT6 SPRTN SREBF1 SRSF1 SRSF5 SRSF6 SUN1
SYNE2 TIMP1 TNFRSF11B TP53 TWIST2 WRN XPA ZMPSTE24
